Gene list: primary atelectasis
Species: Mus musculus (genes given as human orthologs)
Database: Harmonizome dataset MPO Gene-Phenotype Associations
Description: nonexpansion of the lungs after birth, seen in stillborn organisms and in live born animals that do not establish respiration (Mammalian Phenotype Ontology, MP_0010819)
Link: http://www.informatics.jax.org/searches/Phat.cgi?id=MP:0010819
Set type: phenotype
Association: gene-phenotype associations from phenotyping studies of knockout mice
Measurement: association by various assays depending on phenotype

Genes (19):
- NEDD4L (NEDD4 like E3 ubiquitin protein ligase)
- AGRN (agrin)
- SNX5 (sorting nexin 5)
- IGF1 (insulin like growth factor 1)
- LHX4 (LIM homeobox 4)
- MADD (MAP kinase activating death domain)
- FSTL1 (follistatin like 1)
- MNX1 (motor neuron and pancreas homeobox 1)
- SLC32A1 (solute carrier family 32 member 1)
- ABCA3 (ATP binding cassette subfamily A member 3)
- CLEC1B (C-type lectin domain family 1 member B)
- ANP32B (acidic nuclear phosphoprotein 32 family member B)
- SYK (spleen associated tyrosine kinase)
- HHIP (hedgehog interacting protein)
- WT1 (WT1 transcription factor)
- RC3H1 (ring finger and CCCH-type domains 1)
- HAT1 (histone acetyltransferase 1)
- NABP2 (nucleic acid binding protein 2)
- DPH1 (diphthamide biosynthesis 1)
